C2orf50
Homo sapiens, miEAA, miRTarBase mature

microRNAs (2):
- hsa-miR-3194-5p
- hsa-miR-4753-5p
